Set: PMC4028079-12864 2013 7037 MOESM4 ESM.xlsx-Additional file-GWL-GWAS-GWE EC 2 MASTL
Species: Homo sapiens
Database: Enrichr library Rummagene kinases
Study: PMC4028079
Set type: gene sets mined from supplementary tables of open-access papers
Resource: https://rummagene.com/

Genes (40):
ENGASE, CRX, ISYNA1, P2RY12, TLE4, APOBEC2, HGF, GBP5, POLR2E, MRPL9, ADAM28, ATP8B3, ARMC3, ETFB, ADRA1A, SDK2, NME8, AP5Z1, DLL3, CD33, SUCNR1, PCDH15, SLC7A10, RXRG, RASEF,
KIAA1217, SIGLEC6, SYK, RGS4, PAK4, SFMBT2, ESCO2, KLK12, CNN2, BMP5, AMPH, LRRC25, RGS16, ZNF488, ELL
